REACTOME_CHD_CHROMATIN_REMODELERS
Homo sapiens, MSigDB 2026.2.Hs, Reactome pathways

CHD chromatin remodelers

Exact source: R-HSA-9937848

Members (160):
ADNP, ADNP2, AXIN2, CBX1, CBX3, CDC73, CDK2AP1, CDK2AP2, CHD1, CHD2, CHD3, CHD4, CHD5, CHD6, CHD7, CHD8, CHD9, CHERP, CREBBP, CTCF, CTNNB1, CTR9, DDX42, DDX46, DHX15,
DKK2, EP300, FAM124B, FBP1, G6PC1, GATAD2A, GATAD2B, H2AB1, H2AC14, H2AC18, H2AC19, H2AC20, H2AC4, H2AC6, H2AC7, H2AC8, H2AJ, H2AX, H2AZ2, H2BC1, H2BC10, H2BC11, H2BC12, H2BC12L, H2BC13,
H2BC14, H2BC15, H2BC17, H2BC21, H2BC26, H2BC3, H2BC4, H2BC5, H2BC6, H2BC7, H2BC8, H2BC9, H3-3A, H3-3B, H3C1, H3C10, H3C11, H3C12, H3C13, H3C14, H3C15, H3C2, H3C3, H3C4, H3C6,
H3C7, H3C8, H4C1, H4C11, H4C12, H4C13, H4C14, H4C15, H4C16, H4C2, H4C3, H4C4, H4C5, H4C6, H4C8, H4C9, HDAC1, HDAC2, IGF2, IKZF1, IKZF2, IKZF3, LEO1, MAFK, MBD2,
MBD3, MBD3L1, MBD3L2, MTA1, MTA2, MTA3, MYOD1, MYOG, NFE2L2, NKD2, NQO1, NR2C2, NR2F2, PAF1, PCK1, PHF5A, PHF6, PUF60, PWWP2A, PWWP2B, RBBP4, RBBP7, RBM17, RTF1, SF3A1,
SF3A2, SF3A3, SF3B1, SF3B2, SF3B3, SF3B4, SF3B5, SF3B6, SKIC8, SMNDC1, SNRPA1, SNRPB, SNRPB2, SNRPD1, SNRPD2, SNRPD3, SNRPE, SNRPF, SNRPG, SNRPN, SSRP1, SUMO1, SUPT16H, TCF12, TCF19,
TCF3, TCF4, U2SURP, UBE2I, WDR5, ZMYND8, ZNF532, ZNF592, ZNF687, ZNF827
